# positive regulation of interleukin-13 production

Organism: Mus musculus
Source: Gene Ontology annotations
Aspect: biological process
Evidence codes: IBA biological aspect of ancestor; IDA direct assay; IEA electronic annotation; IGI genetic interaction; IMP mutant phenotype; ISO sequence orthology; ISS sequence or structural similarity; NAS non-traceable author statement; TAS traceable author statement

Any process that activates or increases the frequency, rate, or extent of interleukin-13 production.

Genes annotated directly (15):
- Gata3 (GATA binding protein 3): acts upstream of or within, IMP (positively regulates interleukin-13 production) PMID:10549629 | involved in, ISS; IEA; ISO
- Il17ra (interleukin 17 receptor A): acts upstream of or within, IMP PMID:18768888
- Il17rb (interleukin 17 receptor B): acts upstream of or within, IMP PMID:18768888
- Il18 (interleukin 18): involved in, TAS PMID:11716531
- Il1rap (interleukin 1 receptor accessory protein): involved in, IMP PMID:17675517
- Il33 (interleukin 33): involved in, IGI with Apoe PMID:18268038
- Il4 (interleukin 4): involved in, ISO
- Irf4 (interferon regulatory factor 4): involved in, ISS; IEA; ISO
- Nlrp3 (NLR family, pyrin domain containing 3): involved in, IMP PMID:26098997
- Prkcz (protein kinase C, zeta): involved in, IMP PMID:15987782
- Rara (retinoic acid receptor, alpha): involved in, IEA; ISO
- Sphk2 (sphingosine kinase 2): involved in, IMP PMID:17346996
- Tlr4 (toll-like receptor 4): involved in, NAS PMID:11490012
- Tnfsf4 (tumor necrosis factor (ligand) superfamily, member 4): involved in, IDA PMID:18354165
- Tslp (thymic stromal lymphopoietin): involved in, IBA; ISO

Identifier: GO:0032736
Synonyms: positive regulation of IL-13 production; up regulation of interleukin-13 production; up-regulation of interleukin-13 production; upregulation of interleukin-13 production
Parent terms: is a positive regulation of cytokine production; is a regulation of interleukin-13 production
Regulates: positively regulates interleukin-13 production
